# negative regulation of epithelial cell migration

Organism: Sus scrofa
Source: Gene Ontology annotations
Aspect: biological process
Evidence codes: IEA electronic annotation; ISS sequence or structural similarity

Any process that stops, prevents, or reduces the frequency, rate or extent of epithelial cell migration.

Genes annotated directly (1):
- TACSTD2 (tumor associated calcium signal transducer 2): involved in, ISS

Genes annotated directly: involved in, IEA (9):
- PTPRR (protein tyrosine phosphatase receptor type R)
- DAB2IP (DAB2 interacting protein)
- MCC (MCC regulator of WNT signaling pathway)
- PTPN23 (protein tyrosine phosphatase non-receptor type 23)
- PTPRG (protein tyrosine phosphatase receptor type G)
- ADIPOR1 (adiponectin receptor 1)
- EVL (Enah/Vasp-like)
- DUSP10 (dual specificity phosphatase 10)
- IL4 (interleukin 4)

Identifier: GO:0010633
Parent terms: is a regulation of epithelial cell migration; is a negative regulation of cell migration; is a negative regulation of multicellular organismal process
Regulates: negatively regulates epithelial cell migration
